Gene set: myotonic
Species: Homo sapiens
Database: Harmonizome dataset GeneRIF Biological Term Annotations
Set type: biological term
Association: gene-biological term associations from literature-supported statements describing functions of genes
Measurement: association by literature curation

Genes (42):
ACTA1 ADIPOQ AKT1 ATP2A1 BIN1 CACNA1S CCND3 CDC42BPA CDC42BPB CDKN2A CELF1 CELF2 CLCN1 CNBP DMD DMPK GGT1 GSK3B HSPG2 INSR LDB3 LEP MAPT MBNL1 MBNL2
MEF2C MIR1-1 MIR1-2 MIR206 MTMR1 MTOR MYH14 NEDD4 PDLIM3 PLCB1 RYR1 SCN4A SCN5A TNF TNNT1 TNNT3 TPM3
